Organism: Homo sapiens
Source: Harmonizome dataset Virus MINT Protein-Virus Interactions
Set type: virus
Association: protein-virus associations from curated protein interaction studies
Measurement: association by literature curation

Genes (7):
HIF1A, RXRA, SKP2, L3MBTL3, MKRN1, E4F1, DDB1

Gene set: Hepatitis B virus
